adrenal cortex development
Mus musculus, Gene Ontology annotations

The process whose specific outcome is the progression of the adrenal cortex over time, from its formation to the mature structure. The adrenal cortex is located at the periphery of the adrenal gland and controls glucose and electrolyte metabolism, response to stress and sexual development through the production of different classes of steroid hormones (glucocorticoids, mineralocorticoids and androgens).

Identifier: GO:0035801
Synonyms: adrenal gland cortex development
Parent terms: is a animal gross anatomical part developmental process; part of adrenal gland development
Child terms with annotated genes: adrenal cortex formation (2)
Aspect: biological process
Evidence codes: IMP mutant phenotype

Genes annotated directly (1):
- Armc5 (armadillo repeat containing 5): acts upstream of or within, IMP PMID:28911199

Further genes annotated to more specific terms (2):
Cited2, Wt1
